Organism: Xenopus tropicalis
Source: Alliance of Genome Resources disease annotations
Evidence codes: IEA electronic annotation

Associated genes (60):
- aco2 (aconitase 2): implicated via orthology, IEA based on ACO1 (Sce)
- adnp (activity-dependent neuroprotector homeobox): implicated via orthology, IEA based on Adnp (Rno)
- amigo3 (adhesion molecule with Ig-like domain 3): marker via orthology, IEA based on Amigo3 (Rno)
- aqp4 (aquaporin 4): marker via orthology, IEA based on Aqp4 (Rno)
- aqp9 (aquaporin 9): marker via orthology, IEA based on Aqp9 (Rno)
- atf2 (activating transcription factor 2): marker via orthology, IEA based on Atf2 (Rno)
- bax (BCL2-associated X protein): marker via orthology, IEA based on Bax (Rno)
- bcl2 (B-cell CLL/lymphoma 2): marker via orthology, IEA based on Bcl2 (Rno)
- bdnf (brain-derived neurotrophic factor): implicated via orthology, IEA based on BDNF (Hsa) | marker via orthology, IEA based on Bdnf (Rno)
- c3 (complement C3): marker via orthology, IEA based on C3 (Rno)
- cdk2 (cyclin-dependent kinase 2): marker via orthology, IEA based on Cdk2 (Rno)
- cfl1 (cofilin 1 (non-muscle)): implicated via orthology, IEA based on Cfl1 (Rno)
- clu (clusterin): marker via orthology, IEA based on Clu (Rno)
- csf1r (colony stimulating factor 1 receptor): marker via orthology, IEA based on Csf1r (Rno)
- csf3 (colony stimulating factor 3): implicated via orthology, IEA based on CSF3 (Hsa)
- ctsb (cathepsin B): marker via orthology, IEA based on Ctsb (Rno)
- edn1 (endothelin 1): marker via orthology, IEA based on Edn1 (Rno) | implicated via orthology, IEA based on EDN1 (Hsa)
- ednra (endothelin receptor type A): marker via orthology, IEA based on Ednra (Rno)
- ednrb (endothelin receptor type B): marker via orthology, IEA based on Ednrb (Rno)
- ep300 (E1A binding protein p300): marker via orthology, IEA based on Ep300 (Rno) | implicated via orthology, IEA based on EP300 (Hsa)
- fgf2 (fibroblast growth factor 2): implicated via orthology, IEA based on FGF2 (Hsa)
- fto (FTO alpha-ketoglutarate dependent dioxygenase): marker via orthology, IEA based on Fto (Rno)
- gdnf (glial cell derived neurotrophic factor): marker via orthology, IEA based on Gdnf (Rno)
- gfra1 (GDNF family receptor alpha 1): marker via orthology, IEA based on Gfra1 (Rno)
- gfra2 (GDNF family receptor alpha 2): marker via orthology, IEA based on Gfra2 (Rno)
- hgf (hepatocyte growth factor): implicated via orthology, IEA based on HGF (Hsa)
- igf1r (insulin like growth factor 1 receptor): implicated via orthology, IEA based on Igf1r (Rno)
- jun (jun proto-oncogene): marker via orthology, IEA based on Jun (Rno)
- kcnj10 (potassium inwardly rectifying channel subfamily J member 10): marker via orthology, IEA based on Kcnj10 (Rno)
- knstrn (kinetochore localized astrin (SPAG5) binding protein): implicated via orthology, IEA based on KNSTRN (Hsa)
- LOC100485927 (toll-like receptor 2 type-2): implicated via orthology, IEA based on Tlr2 (Rno)
- LOC100487834 (aquaporin-4): marker via orthology, IEA based on Aqp4 (Rno)
- LOC100491968 (complement C3): marker via orthology, IEA based on C3 (Rno)
- LOC100492134 (complement C3): marker via orthology, IEA based on C3 (Rno)
- LOC100492966 (A.superbus venom factor 1): marker via orthology, IEA based on C3 (Rno)
- LOC100497762 (complement C3): marker via orthology, IEA based on C3 (Rno)
- LOC100497914 (complement C3): marker via orthology, IEA based on C3 (Rno)
- LOC101734099 (complement C3): marker via orthology, IEA based on C3 (Rno)
- LOC108646250 (complement C3): marker via orthology, IEA based on C3 (Rno)
- myrf (myelin regulatory factor): marker via orthology, IEA based on Myrf (Rno)
- nampt (nicotinamide phosphoribosyltransferase): implicated via orthology, IEA based on Nampt (Rno)
- nbas (NBAS subunit of NRZ tethering complex): implicated via orthology, IEA based on NBAS (Hsa)
- nefm (neurofilament medium chain): marker via orthology, IEA based on Nefm (Rno)
- neo1 (neogenin 1): marker via orthology, IEA based on Neo1 (Rno)
- ngf (nerve growth factor): marker via orthology, IEA based on Ngf (Rno)
- ngfr (nerve growth factor receptor): implicated via orthology, IEA based on Ngfr (Rno)
- ntrk1 (neurotrophic receptor tyrosine kinase 1): implicated via orthology, IEA based on Ntrk1 (Rno)
- ntrk2 (neurotrophic receptor tyrosine kinase 2): implicated via orthology, IEA based on Ntrk2 (Rno)
- pawr (PRKC, apoptosis, WT1, regulator): marker via orthology, IEA based on Pawr (Rno)
- pax6 (paired box 6): marker via orthology, IEA based on Pax6 (Rno)
- pdgfb (platelet derived growth factor subunit B): marker via orthology, IEA based on Pdgfb (Rno)
- pecam1 (platelet and endothelial cell adhesion molecule 1): marker via orthology, IEA based on Pecam1 (Rno)
- ptpn5 (protein tyrosine phosphatase non-receptor type 5): marker via orthology, IEA based on Ptpn5 (Rno)
- rhoa.2 (ras homolog gene family, member A, gene 2): marker via orthology, IEA based on Rhoa (Rno)
- rhoc (ras homolog family member C): marker via orthology, IEA based on Rhoa (Rno)
- snw1 (SNW domain containing 1): marker via orthology, IEA based on Snw1 (Rno)
- tlr2 (toll like receptor 2): implicated via orthology, IEA based on Tlr2 (Rno)
- tnfrsf1a (TNF receptor superfamily member 1A): marker via orthology, IEA based on Tnfrsf1a (Rno)
- tradd (TNFRSF1A-associated via death domain): marker via orthology, IEA based on Tradd (Rno)
- ybx3 (Y-box binding protein 3): marker via orthology, IEA based on Ybx3 (Rno)

Further genes annotated to more specific terms (120):
ace, adrb1, afg3l2, ankfy1, antxr1, apcs.2, apcs.3, apoa4, apoe, apoh, becn1, borcs8, btnl8, cask, cat, cat.2, cat.3, cav1, cav2, ccr2, cd59, cep290, chp1, cisd2, coq4,
crp.1, crp.2, dnm1l, efemp1, ephx1, epo, f5, fdx2, fdxr, gstm1, gstt1, hif1a, hspd1, igf1, il6, iqcb1, itf54, itgb3, kdr, kdrl, kif1c, LOC100494223, LOC100496169, LOC100496876, LOC101733331,
LOC105946059, LOC108644855, LOC116406483, LOC116406665, LOC116406856, mars2, mcat, mecr, mfrp, mhc2-dab, mmp9.2, mthfr, mtpap, myoc, nefh, nefl, nf1, nkx6-2, nos3, nphp1, nphp4, nphp4.2, nr2f1, opa1, opa3,
optn, parl, polg2, prickle3, prps1, prpsap1, prpsap2, rab18, rab3gap1, rab3gap2, rbmx, rpgrip1, rpl24, rtn4ip1, sacs, sdccag8, sdha, sec31a, serpinf1, slc1a1, slc1a3, slc44a1, snf8, sod1, sod2,
ssbp1, tbc1d20, tbce, tbk1, timm8a, timm8b, tmem126a, tmem218, tnf, tp53, tuba4a, vamp1, vegfa, vegfb, wdr19, wfs1, XB5763442, XB5816429, yme1l1, znhit3

Disease: optic nerve disease
A cranial nerve disease that is located in the optic nerve.
Identifier: DOID:1891
Synonyms: cranial nerve II diseases; cranial nerve II disorder; disorder of the second nerve; Neural Optical Lesion; neural-optical lesions; Optic Disk Disorder
Parent terms: is a eye disease; is a cranial nerve disease
Child terms with annotated genes: bilateral optic nerve hypoplasia (1); anterior ischemic optic neuropathy (11); optic neuritis (36); low tension glaucoma (19); optic disk drusen (2); optic nerve neoplasm (1); optic atrophy (66)
